microRNA set: GO0043279 response to alkaloid
Species: Rattus norvegicus
Database: miEAA, miRWalk GO mature

microRNAs (2):
- rno-let-7a-5p
- rno-miR-18a-5p
